PMC9552803-Data Sheet 2.XLSX-down-regulated-DEGs
Homo sapiens, Enrichr library Rummagene signatures

Study: PMC9552803
Set type: gene sets mined from supplementary tables of open-access papers
Resource: https://rummagene.com/

Labelled down (166):
ABLIM1, ADH7, AKAP6, AKR1E2, ALAD, ANKRD31, AQP11, ARMH4, ASAP2, ATP1B2, AXIN2, BACH2, BCL11A, BEX1, BEX2, BLMH, BOLA3, C1QTNF7, C1QTNF9, C1QTNF9B, C5, CAMK4, CARMIL1, CATSPER2, CAV2,
CBR1, CBR3, CCL2, CCR7, CD8A, CD8B, CD8B2, CDKL2, CEACAM1, CEACAM5, CEACAM6, CEACAM7, CERS3, CFAP263, CGA, CHD5, CLDN1, COCH, CXCR5, DEFB130A, DEFB130B, DIXDC1, DNAJB13, DPPA3, DSC1,
DYNLT5, DYRK4, EEIG1, ENTR1, EPM2A, FAM241A, FBXL16, FKBP4, FKBP6, FLACC1, FZD9, GARIN3, GPX4, GRID2IP, GSC, GSTM3, HLA-DOA, HMMR, HSBP1L1, HTRA1, ID3, IFI27, IFI27L1, IFI27L2, IFT46,
IRS4, IZUMO1, JAM2, KCND2, LAMC1, LEF1, LRRN3, MAL, MAPK15, MMP16, MORN5, MPZ, MRO, MYO1B, NELL2, NEXMIF, NOG, NOS3, NPAS2, NRIP3, NRP2, NSG1, NT5E, NUP62CL, OR2L2,
OR2L3, OR2L5, OR2L8, OR7A2P, OR8B2, OR8B3, PKIG, PLAG1, PLCL1, PLCXD3, PLXNA4, POLE2, POU3F4, PPIL6, PPP1R17, PRDM11, PRM2, PSG1, PSG3, PSG4, PSG6, PSG7, PSG8, PSG9, PSMG4,
PTK6, PTPRO, PXMP4, QSOX2, RAB15, RAP1GAP, RCAN3, RGCC, RNLS, RPGRIP1, RPL13, RPL29, RPL37, RPLP2, RPS5, RYR3, SACK1B, SAMD5, SCIN, SHISAL2A, SLC16A10, SLC18B1, SPRY1, SPTSSB, STMN1,
SUSD4, TCEAL1, TCF3, TCF7, TCL1A, THAP2, TMEM123, TMOD2, TOP1MT, UBASH3A, UBQLNL, UNC80, VSTM2A, ZIC4, ZNF667, ZSWIM2
